# cellobiose catabolic process (GO:2000892)

Organism: Homo sapiens
Source: miEAA, GO Annotations indirect mature

microRNAs (1):
- hsa-miR-671-5p
